Cysticercosis
Homo sapiens, Harmonizome dataset DISEASES Text-mining Gene-Disease Association Evidence Scores 2025

A taeniasis that results from ingestion of eggs or larvae of the Taenia solium tapeworm in undercooked pork or fecally contaminated food or water, which subsequently infect the central nervous system, heart, muscles, subcutaneous tissues, and eyes. Neurocysticercosis causes seizures, mental disturbances, focal neurologic deficits and intracerebral lesions. (Human Disease Ontology, DOID_10079)

Set type: disease
Association: gene-disease associations from automated text-mining of biomedical literature
Measurement: association by text-mining

Genes (126):
- IL4 (interleukin 4)
- IFNG (interferon gamma)
- IL10 (interleukin 10)
- CD4 (CD4 molecule)
- ERVW-1 (endogenous retrovirus group W member 1, envelope)
- CES2 (carboxylesterase 2)
- IL5 (interleukin 5)
- CTSL (cathepsin L)
- TXNRD3 (thioredoxin reductase 3)
- IL6 (interleukin 6)
- TNF (tumor necrosis factor)
- IL13 (interleukin 13)
- CD8A (CD8 subunit alpha)
- CES1 (carboxylesterase 1)
- ALB (albumin)
- TLR4 (toll like receptor 4)
- IL2 (interleukin 2)
- TAC1 (tachykinin precursor 1)
- IL1B (interleukin 1 beta)
- SH3GLB1 (SH3 domain containing GRB2 like, endophilin B1)
- TACR1 (tachykinin receptor 1)
- PXDN (peroxidasin)
- PXDNL (peroxidasin like)
- ANXA8 (annexin A8)
- CRP (C-reactive protein)
- STAT6 (signal transducer and activator of transcription 6)
- SLCO6A1 (solute carrier organic anion transporter family member 6A1)
- TLR2 (toll like receptor 2)
- ARG1 (arginase 1)
- GPN2 (GPN-loop GTPase 2)
- PHYKPL (5-phosphohydroxy-L-lysine phospho-lyase)
- LMOD1 (leiomodin 1)
- TGFB1 (transforming growth factor beta 1)
- LRRFIP2 (LRR binding FLII interacting protein 2)
- FOXP3 (forkhead box P3)
- PDCD1LG2 (programmed cell death 1 ligand 2)
- TLR1 (toll like receptor 1)
- SHCBP1L (SHC binding and spindle associated 1 like)
- SLC20A2 (solute carrier family 20 member 2)
- IL17A (interleukin 17A)
- IL4R (interleukin 4 receptor)
- CALR (calreticulin)
- SCN1A (sodium voltage-gated channel alpha subunit 1)
- FEZ2 (fasciculation and elongation protein zeta 2)
- CCL2 (C-C motif chemokine ligand 2)
- TOR3A (torsin family 3 member A)
- PRSS16 (serine protease 16)
- MMP9 (matrix metallopeptidase 9)
- MOG (myelin oligodendrocyte glycoprotein)
- TLR3 (toll like receptor 3)
- LGI1 (leucine rich glioma inactivated 1)
- FN1 (fibronectin 1)
- KY (kyphoscoliosis peptidase)
- TPI1 (triosephosphate isomerase 1)
- HPGDS (hematopoietic prostaglandin D synthase)
- RETNLB (resistin like beta)
- GSTM3 (glutathione S-transferase mu 3)
- TLR8 (toll like receptor 8)
- CTC1 (CST telomere replication complex component 1)
- UBR5 (ubiquitin protein ligase E3 component n-recognin 5)
- CD86 (CD86 molecule)
- GPT (glutamic--pyruvic transaminase)
- ERVFRD-1 (endogenous retrovirus group FRD member 1, envelope)
- ERV3-1 (endogenous retrovirus group 3 member 1, envelope)
- ITGAM (integrin subunit alpha M)
- CD80 (CD80 molecule)
- ICAM1 (intercellular adhesion molecule 1)
- CCL11 (C-C motif chemokine ligand 11)
- TAC4 (tachykinin precursor 4)
- TLR9 (toll like receptor 9)
- TXN (thioredoxin)
- MYD88 (MYD88 innate immune signal transduction adaptor)
- PNMA2 (PNMA family member 2)
- GFAP (glial fibrillary acidic protein)
- CCDC85A (coiled-coil domain containing 85A)
- BCAP29 (B cell receptor associated protein 29)
- TLR7 (toll like receptor 7)
- TBL1X (transducin beta like 1 X-linked)
- CHIA (chitinase acidic)
- RRAGB (Ras related GTP binding B)
- MYORG (myogenesis regulating glycosidase)
- CCL5 (C-C motif chemokine ligand 5)
- PSAP (prosaposin)
- TSPO (translocator protein)
- CXCL8 (C-X-C motif chemokine ligand 8)
- LAP3 (leucine aminopeptidase 3)
- ENO4 (enolase 4)
- MBP (myelin basic protein)
- IL1A (interleukin 1 alpha)
- RTP1 (receptor transporter protein 1)
- CD68 (CD68 molecule)
- THBS3 (thrombospondin 3)
- MIF (macrophage migration inhibitory factor)
- CBS (cystathionine beta-synthase)
- IZUMO1 (izumo sperm-oocyte fusion 1)
- CIRSR (corepressor of RBPJ and splicing regulator)
- IL18 (interleukin 18)
- EEF1A1 (eukaryotic translation elongation factor 1 alpha 1)
- CCL3 (C-C motif chemokine ligand 3)
- SLC44A1 (solute carrier family 44 member 1)
- GSTM1 (glutathione S-transferase mu 1)
- IL33 (interleukin 33)
- IL9 (interleukin 9)
- RCN1 (reticulocalbin 1)
- TLR5 (toll like receptor 5)
- HSPB6 (heat shock protein family B (small) member 6)
- SCN1B (sodium voltage-gated channel beta subunit 1)
- SCN2A (sodium voltage-gated channel alpha subunit 2)
- BIN1 (bridging integrator 1)
- DPYSL5 (dihydropyrimidinase like 5)
- STXBP1 (syntaxin binding protein 1)
- IFNA1 (interferon alpha 1)
- CSF2 (colony stimulating factor 2)
- ENO2 (enolase 2)
- SLAMF9 (SLAM family member 9)
- NOS2 (nitric oxide synthase 2)
- PRSS3 (serine protease 3)
- SDF4 (stromal cell derived factor 4)
- GABRG2 (gamma-aminobutyric acid type A receptor subunit gamma2)
- POMC (proopiomelanocortin)
- ZMPSTE24 (zinc metallopeptidase STE24)
- NFKB1 (nuclear factor kappa B subunit 1)
- CD40 (CD40 molecule)
- SST (somatostatin)
- ACE (angiotensin I converting enzyme)
- GAPDH (glyceraldehyde-3-phosphate dehydrogenase)
